NUDCD3
Homo sapiens, miEAA, NPInter mature

microRNAs (20):
hsa-miR-149-3p, hsa-miR-150-3p, hsa-miR-199a-5p, hsa-miR-199b-5p, hsa-miR-19b-1-5p, hsa-miR-28-3p, hsa-miR-29b-2-5p, hsa-miR-3139, hsa-miR-3163, hsa-miR-324-3p, hsa-miR-365a-3p, hsa-miR-4311, hsa-miR-495-3p, hsa-miR-506-3p, hsa-miR-548o-3p, hsa-miR-592, hsa-miR-599, hsa-miR-644a, hsa-miR-7-2-3p, hsa-miR-708-3p
